Organism: Homo sapiens
Source: CellMarker 2.0
Tissue: Pituitary gland
Condition: Pituitary adenoma

Marker genes (3):
- CCL5 (C-C motif chemokine ligand 5): reported as RANTES; experiment (PMID 33664865)
- CCL2 (C-C motif chemokine ligand 2): reported as MCP1; experiment (PMID 33664865)
- TNF-α: experiment (PMID 33664865)

Cell type: M1 macrophage, Pituitary gland, Pituitary adenoma
Cell Ontology: CL:0000863
Papers: Lactate-induced M2 polarization of tumor-associated macrophages promotes the invasion of pituitary adenoma by secreting CCL17. Theranostics 2021 (PMID 33664865)
